Kinase: VRK3 (VRK serine/threonine kinase 3)
Species: Homo sapiens
Database: KEA3, PhosphoSitePlus 2021 library
Content: substrates from PhosphoSitePlus

Substrates (1):
- BANF1 (barrier to autointegration nuclear assembly factor 1)
